# CORONARY ARTERY DISEASE OR ISCHEMIC STROKE

Organism: Homo sapiens
Source: Enrichr library GWAS Catalog 2025
Set type: genes mapped to variants associated with a trait
Resource: https://www.ebi.ac.uk/gwas

Genes (16):
ABO ADAMTS7 LDLR LPA PEMT PHACTR1 PLPP3 RAI1 RASD1 SH2B3 SLC22A3 SMARCA4 SORT1 TCF21 WDR12 ZC3HC1
